SIRT2 (Homo sapiens): relations recorded in MSigDB transcription factor motif sets

SIRT2 has its expression controlled by ELK1; RELA; SP1.